Organism: Homo sapiens
Source: Enrichr library COVID-19 Related Gene Sets 2021
Set type: gene sets from coronavirus studies: infection signatures, host interactors and screen hits
Resource: https://maayanlab.cloud/covid19/

Genes (494):
IGFBP4, URB2, DYRK2, DUSP6, MRGBP, S100A14, ST3GAL2, MYO10, MFHAS1, DCBLD2, PLEC, TGFB1, STK4, ZNF316, MAP3K14, ITGB1, CCL20, EHBP1L1, CD59, KDM6B, MYO1E, USP36, TRABD2A, YBX3, FMN1,
MAT2A, PTPN3, SETX, KCTD9, CRABP2, LRIG3, RASGRF2, CDC42BPB, FAM107B, HES4, ORAI2, TNFRSF10A, FOXQ1, SEH1L, TNFRSF21, RHOB, PARD6B, ARAP2, SPATS2L, RNF128, PIM3, TNFAIP8, PPFIBP1, KLF10, EHD1,
LRP10, KRT6A, LRRC8A, LIF, AXL, IL27RA, DUSP2, GJA1, BCAR1, BCL2L1, WSB2, JAG1, ID1, GPSM1, IER2, AFAP1, KRT18, ZBTB7A, TRIB1, YWHAZ, ARPC5L, PLIN3, SHH, SMAD3, VGLL3,
TNFRSF11B, GNL2, PLEKHG3, FGD6, AEN, GDF15, PMEPA1, GNAI1, ACTG1, LTBR, ZNF697, NPIPB6, SGK1, PTPN12, SOX9, SLC4A7, BZW1, ZFP36L1, KLF6, KCNK5, KDSR, SPEN, BAZ1A, LITAF, GREM1,
VGF, TCF7, FNDC3B, ESAM, DKK1, NES, EPPK1, ARHGEF2, NPIPA2, DRAP1, SLC9A2, UACA, SPRY4, ITGB4, CAV2, PITPNB, RUNX1, ARID3B, PPAN, RASA2, CLCF1, PEA15, STK10, TRIM8, F2R,
PFKFB3, PLD6, BMAL2, TNFAIP3, ITPRIPL2, PPP1R18, SRXN1, GREB1L, IPO7, NOP56, BICD1, CCND1, FASN, PSAPL1, SACK1F, CARD10, GPAT3, LAMC2, EFNB2, RIN1, MMP15, IFRD1, LMNA, EZR, RBM38,
GTPBP4, SH3TC1, CHMP2B, EIF1, DUSP7, POLR3D, SFN, LRRFIP1, DOT1L, TM4SF1, PWP2, FKBP5, AP1S3, GPRC5B, EGR4, KPNA4, GPR39, TBX2, CAPN15, PHLDA2, KRT8, SAV1, ANKRD1, SOCS3, PHLDA1,
REG4, RGS2, FGFR1, PPARG, SPRY2, PLEKHG2, CDC42EP1, CDCP1, INF2, RNF126, EFNA2, MIDN, KLF5, NSUN2, SHB, TXNRD1, GRB10, FLNA, CFLAR, ETS1, CD9, IFNGR1, GPRIN1, VASP, KLF16,
IL11, CDKN1A, CAPRIN2, KLF13, SACK1G, SLC25A32, FERMT1, MPP3, CBFB, N4BP3, SERTAD1, EPS8L3, RAP1B, LRFN4, CMTM3, RILP, SAMD5, PMP22, RNF19B, NFKB2, GPC1, MTAP, SMOX, SMURF1, CLIP2,
PRRG3, CEACAM1, GADD45B, TLE3, EPHA1, PDLIM7, RFFL, UBASH3B, FGFRL1, LUZP1, KCTD5, ARHGAP21, NDE1, EGR1, ASAP2, HKDC1, ARF6, LCMT2, LHX6, PRSS22, MLKL, DOCK5, CDC42SE1, ARHGAP42, NAV3,
NMD3, LDLR, THRB, ADAMTS9, CEP170, SH3RF1, KLHL21, MYEOV, RNF44, NIFK, TJP2, CLDN4, KIFC3, TUBB3, PPP1R15A, JUNB, PLK2, RHOF, CLDN2, SLC2A1, EPS8L1, STOM, CEP170B, MAP1LC3B, TINAGL1,
KIF5B, EEPD1, LRWD1, CXCL8, SLC17A9, BCL10, TMSB10, FA2H, SERPINB2, ACSL5, F2RL1, NOSTRIN, TUBA1C, TOMM34, MMP1, ETS2, OSBPL3, SERPINE1, GDA, FBLIM1, PLCD3, PLK3, YRDC, TNFRSF10B, ANTXR2,
ELOVL1, DUSP5, HK2, NR1D1, KRT19, GCLC, PLCXD1, IL4R, SH2D3A, ST3GAL1, BAIAP2L1, FLNC, PHC2, TMEM41B, RELT, AGO2, ARL5B, TNFRSF1A, SMAGP, TOP1, DIP2B, MAP4K4, SLC20A1, SEMA4B, FGF23,
SLCO4A1, EDN1, TMEM201, BIRC3, ARHGEF16, ARL4C, CYP2S1, DDX21, F3, EHD4, HSPA8, ARHGAP29, MICAL3, AQP3, YWHAG, EGFR, TMEM43, SKI, NCEH1, ENC1, MYC, MAFK, TUBB2A, RASA3, WDR43,
RRP12, GEMIN5, TNIK, ITGA3, PCDH1, S100A11, POLR1E, SLC7A5, RALGDS, RTKN, YAP1, DHRS9, PRKCD, DBNDD1, S100A16, HMGA1, SNAI1, CAV1, TMEM185B, MALL, NAB2, LAD1, GADD45A, RAB3B, ITGA6,
PFKP, L1CAM, BRD9, PTGS2, NIP7, CD55, TNFRSF12A, EPB41L1, SPTBN1, ARHGAP23, PPP2CB, LYAR, MYBBP1A, SDC4, MITF, FHL2, MAFF, CEACAM6, PDGFRA, RAP1GAP, RND3, ASAP1, SPATA2L, SOX8, NUMBL,
AKAP12, PCDH7, FOS, INPP1, GPRC5A, RASAL2, EMP1, CSNK1E, TRIM15, SH2B3, CSRNP1, RAB10, MYADM, TIMP2, MPRIP, MFSD2A, MLX, HLCS, VIM, SLC38A1, TUBB6, HNRNPAB, PAQR5, AREG, CARD11,
HAS3, FAM43A, MTCL1, UPP1, LMO7, USP53, RNF24, SNX9, TNS4, SOWAHC, MMP3, SPIRE1, SACS, KRTAP3-1, AXIN1, EIF5A2, WNK4, SRSF7, AHR, ERRFI1, SH3BGRL3, TBC1D8, PPP1R13L, HNRNPF, PLAUR,
ITGA2, RHPN2, SLC7A1, DUSP4, ITPR3, SLC25A25, SPRED1, SOCS2, ZFP36, IRS1, IER3, FOSL1, EPHA2, PLEK2, FERMT2, TRNP1, LFNG, RNF145, MCL1, FLNB, CEACAM5, FHL3, PLOD3, MFSD6, MICAL2,
CHIC2, CLMP, OGFR, TNFRSF10D, ZYX, SLC16A3, VPS37B, ABL2, MTHFD2, ARHGEF18, ANKRD13B, GCNT3, SLC7A11, SLC35F2, TMC6, FRMD6, LRCH1, ADGRG6, B4GALT5

Gene set: 500 genes up-regulated by SARS-CoV-2 in human Caco2 cells at 4h from GSE148729 untreated
Study: GSE148729
